Gene list: Parabrachial nucleus, medial division
Species: Mus musculus
Database: Enrichr library Allen Brain Atlas
Set type: genes expressed above or below the brain average in a brain structure
Resource: http://www.brain-map.org/

Up-regulated or higher (301):
Grp, Abt1, Acadl, Acly, Adamts2, Agap1, Aida, AKR1C3, Aktip, Alg10, Alg2, Alkbh6, Amigo3, Amn1, Angptl3, Apln, Aqp2, Arl10, Asb4, Aspscr1, Atic, Atp11a, Batf, Baz2b, Bcam,
Bean1, Bnc2, Btbd2, C11ORF74, C21ORF2, C3ORF14, C5ORF15, C5ORF63, C8ORF82, C9ORF89, Cacybp, Calcb, Calcr, Camsap1, Cbfb, Ccdc61, Ccna2, Cd151, Cdh22, Cdv3, Cdx4, Cetn2, Cfl2, Chrnb3, Chst8,
CLCA4, Clcn6, Cldn23, Col14a1, Coxfa4l2, Cpne1, Cpne3, Crebl2, Crygn, Gip, Cxxc4, Cygb, Dbh, Dcaf15, Ddc, Degs1, Dennd1b, Dgcr2, Dnaaf10, Dnttip1, Dock11, Drd5, Dtwd2, DYNLT1, E4f1,
Edn1, Eea1, Eef1e1, Egflam, Ehd4, Eif3f, En1, Enpp4, Eya3, Fancm, Fastkd1, Fbxl2, Fchsd1, Fchsd2, Fen1, Fgd1, Fgfr1, Fignl1, Fyttd1, Gal, Galnt12, Ghrl, Glra2, Gmppb, Gnai2,
Gne, Gnpnat1, Golim4, Gpc5, Gsdmd, Gsdme, Gtse1, Hcfc1r1, Hcrtr1, Heatr5a, Hectd3, Hnf4g, Hpse, Hsdl1, Idh1, Idi1, Ifit2, Igsf10, Igsf5, Il12a, Il2ra, Iqcb1, Irx4, Itga8, Jag2,
Kank4, Kcnj1, Kcnk18, KIAA0430, Klhl1, Klhl38, Klk14, Larp4, Lhfpl1, Lilrb4a, Limk2, Lims1, LOC101928991, Lpcat2, Lrrc24, Lrrtm2, Lrsam1, Lsm5, Ltf, Mab21l1, Maoa, Mcam, Mecp2, Mettl16, Mmp13,
Mnx1, Mogs, Mrgpre, Mrpl10, Mrpl33, Mrpl41, Msn, Mto1, N4bp2, Naglu, Ncam1, Ndufb4, Nenf, Neurod4, Nfatc2, Ngfr, Nhlh2, Nme2, Noc3l, Npas1, Nsd2, Nsdhl, Nup205, Nxph4, Oprm1,
Osgin2, Ostf1, Ovgp1, P2ry13, Pafah1b3, Paip2b, Panx1, Papss1, Pard3b, Pcbd1, Pcdh9, Pcgf5, Pcyox1l, Pcyt1a, Pdcl3, Peg10, Pfdn4, Pfkfb2, Pgm1, Plekhn1, Plin3, Plpp4, Plxna1, Rpa2, Ppef1,
Ppp2r2d, Prdx1, Prkar2a, Prkn, Prr5l, Ptger2, Ptov1, Pth, Rac3, Rars1, Rbms3, Rcan3, Reg3a, Rgs17, Rhbdd3, Rlim, RNF113A, Rpgrip1l, Rps18, Rps20, RPS4Y1, Rraga, S100a1, S100a10, S100a13,
S100a9, S1pr3, Sall1, Sarnp, Sc5d, Scamp1, Scgb3a1, Scml4, Scrib, Scrt2, Sdf2, Sec23a, Sec24b, Sem1, Septin2, Sesn2, Sfxn4, Six6, Slc10a4, Slc18a2, Slc18a3, Slc29a2, Slc30a9, Slc35e3, Slc6a2,
Slc7a5, Slc9d1, Smad9, Smarcal1, Sncg, Sp1, Spaca3, Spr, Spsb2, Srpra, Stbd1, Sytl1, Taf5, Tecta, Thsd7b, Tmco6, Tmem117, Tmem19, Tmem86b, Tmem8b, Tmx3, Tnks, Trappc4, Trim14, Trim36,
Tsen15, Tspan12, Tspan6, Ttc23l, Ttc9c, Tuft1, Tulp4, Ubd, Ube2u, Ubfd1, Ubr1, Ugt1a6a, Unc5cl, Upp2, Usp34, Usp6nl, Usp8, Usp9x, Vsx1, Wdr54, Wdr59, Wtap, Zcchc2, Zcchc4, Zfp689,
ZNF449

Down-regulated or lower (300):
A4galt, Aadac, Abl2, Acot8, Acvr1c, Agmo, Alg3, Alg9, Alppl2, Amn, Angpt2, Ankrd34a, Anxa13, Ap4m1, Aqr, Arpc2, Arpp19, Arr3, Arsk, Arx, Asb6, Ascl2, Atp8b3, Bnip2, Bpifb4,
Bspry, C10ORF11, C10ORF62, C10ORF82, C11ORF24, C12ORF73, C1QTNF9B, C2, C21ORF62, C3ORF52, C9ORF40, Casp7, Casp8ap2, Ccnj, Cd320, Cd46, Cdc14b, Cfb, Chac2, Chst9, Ciao3, Cimap1c, Cinp, Cldn19, Cldn6,
Clec4g, Cnga1, Cnot8, Col19a1, Commd1, Cop1, Crabp1, Crabp2, Crip1, Cryz, Cst11, Cwf19l1, Cxcl10, Cxcl13, Cybb, Cyp26a1, CYP3A5, Cyyr1, Dcxr, DEFB116, Dennd10, Dera, Derl2, Dhfr, Dhx8,
Dmbt1, Crp, Dnase2a, Dph3, Dpm3, Dpt, Dscam, Dytn, Eddm3b, Ehd2, Elp4, Emp3, Enpp3, Hlf, Epcam, Eps8l2, Epsti1, Ercc8, Fam162b, Farp2, Fblim1, Fcgr2b, Fermt1, Fjx1, Fmo1, Fxyd1,
Gemin4, Gfpt2, Gin1, Gngt1, Gp6, Gpatch8, Gpr15, Gpr33, Gprasp3, Gpx8, Hacd4, Hgfac, Hk3, Hoxa7, Hpx, Ifi35, Ifit1bl2, Igfbp6, Il13ra1, Il18, Il2rb, Il34, Inmt, Islr2, Itih1,
Izumo1r, Jam2, Kcnh6, KIAA1751, Kremen2, Krt1, Krt84, Krtcap3, Lair1, Lama4, Llgl2, LOC101929327, Lpar5, Lrr1, Lrrc40, Lyzl4, Maml3, Masp2, Mb, Mbl2, Mcm6, Med6, Med7, Med9, Mefv,
Mei1, Mettl22, Mfap2, Mical2, Mid1, Mkrn1, Mmp14, Mogat2, Mpg, Mpzl2, Mpzl3, Msl1, Mtfr1, Musk, Myod1, Myom3, Naa16, Nars2, Nemp1, Ninj2, Nop16, Npm3, Nsun6, Nt5c, Nupr1,
Nxph2, Olah, OR1L6, OR2T8, OR4C45, Or51f2, Osbpl1a, Otud6a, Parp9, Peli1, Phf7, Pkd1l2, Pkn2, Pkp4, Plek2, Plpp2, Plscr1, Polr3f, Pou4f3, Ppef2, Prelid2, Prox1, Prpf40b, Prss41, Prss45,
Psmb8, Ptpn7, Rad51ap1, Rbbp8, Rbm4b, Rcc1l, Reg3g, Rfc4, Rgs9bp, Rhobtb2, Riok1, Rmnd1, Rnf144b, Rnf2, Rnf40, Rpp21, Rpp40, Scgb3a2, Scube3, Sec63, Sectm1b, Senp1, Spic, Sh3yl1, Shmt1,
Slc11a1, Slc14a2, Slc16a5, Gda, Slc25a32, Slc2a4, Slc2a9, Slc44a3, Slc44a4, Slc47a1, Slc66a1, Slc6a19, Lat2, Smyd1, Snta1, Spmap2l, Srpk3, Surf6, Svbp, Syt5, Taf7l, Tagln2, Tap2, TAS2R13, Tas2r146-ps1,
TAS2R40, Tcl1, Tdg, Tent5d, Terb1, Tex28, Ticam1, Timm22, Timp1, Tktl2, Tlr6, Tmed6, Tmem119, Tmem185b, Tmem79, Tmprss11d, Tnfaip2, Tnfaip8l1, Tnfsf18, Tram2, Trib3, Trip13, Tsga13, Twf2, Ucp2,
Ulbp1, Ung, Uqcrq, Vangl1, Vkorc1, Vps54, Vsig10l, Wbp2nl, Wdr86, Wdsub1, Wfdc5, Wipf1, Xkr8, Xrcc2, Xrcc4, Zbtb8b, Zcchc9, Zdhhc12, Zdhhc23, Zfp786, Zfp865, Zfpl1, ZNF616, Zscan20
